Organism: Rattus norvegicus
Source: Rat Genome Database disease ontology annotations
Evidence codes: ISO sequence orthology

Genes annotated directly (4):
- Mn1 (MN1 proto-oncogene, transcriptional regulator): ISO from ClinVar
- Tbxt (T-box transcription factor T): ISO from CTD PMID:19801981
- Brca2 (BRCA2, DNA repair associated): ISO from ClinVar PMID:19656415
- Palb2 (partner and localizer of BRCA2): ISO from ClinVar PMID:25741868

Disease: chordoma
A notochordal cancer that derives from cellular remnants of the notochord.
Identifier: DOID:3302
Synonyms: CHDM; chordomas; notochordoma
Parent terms: is a notochordal cancer; is a Germ Cell and Embryonal Neoplasms
